Grm5
Mus musculus, miEAA, miRTarBase mature

microRNAs (3):
- mmu-miR-181a-5p
- mmu-miR-297a-5p
- mmu-miR-30e-5p
